# MP_ABSENT_BONE_TRABECULAE

Organism: Mus musculus
Source: MSigDB 2026.2.Mm, Mammalian Phenotype Ontology

absence of intersecting plates and spicules in cancellous bone which form a meshwork of intercommunicating spaces filled with blood vessels and marrow; in mature bone, the trabeculae are aligned in parallel with the lines of major compressive or tensile force

Members (5):
- Fam20c (FAM20C, golgi associated secretory pathway kinase)
- Kl (klotho)
- Mia3 (MIA SH3 domain ER export factor 3)
- Tent5a (terminal nucleotidyltransferase 5A)
- Tnfrsf11b (tumor necrosis factor receptor superfamily, member 11b (osteoprotegerin))

Exact source: MP:0010870
